Organism: Saccharomyces cerevisiae
Source: TFLink, small-scale evidence

Targets (1):
- SER3 (phosphoglycerate dehydrogenase SER3): northern blot [Yeastract]; PMID 24170807, 16291644

Transcription factor: SPT7 (SAGA histone acetyltransferase complex subunit SPT7)
